Organism: Schizosaccharomyces pombe
Source: PomBase single-locus phenotype annotations

Genes whose perturbation gives this phenotype (1):
- gst1 (glutathione S-transferase Gst1): gst1--151--1088 (partial_nucleotide_deletion, Not assayed or wild type, Enzyme assay data) PMID:15650694

Further genes annotated to more specific terms (2):
- gst2 (glutathione S-transferase Gst2)
- gst3 (glutathione S-transferase Gst3)

Phenotype: decreased glutathione transferase activity
A molecular function phenotype in which the observed rate of glutathione transferase activity is decreased.
Identifier: FYPO:0004034
Synonyms: reduced glutathione transferase activity
Parent terms: is a decreased catalytic activity; is a abnormal glutathione transferase activity
Child terms with annotated genes: decreased glutathione transferase activity during stationary phase (2)
